NONHSAG021284
Homo sapiens, miEAA, NPInter mature

microRNAs (2):
- hsa-miR-665
- hsa-miR-296-3p
